Organism: Homo sapiens
Source: miEAA, NPInter precursor

microRNAs (2):
- hsa-mir-210
- hsa-mir-6838

microRNA set: RP11-269F19.2
